Organism: Canis lupus familiaris
Source: Gene Ontology annotations
Aspect: biological process
Evidence codes: IEA electronic annotation

Genes annotated directly: involved in, IEA (6):
- BMP4 (bone morphogenetic protein 4)
- HS3ST3A1 (heparan sulfate-glucosamine 3-sulfotransferase 3A1)
- LHX1 (LIM homeobox 1)
- LOC489516 (heparan sulfate glucosamine 3-O-sulfotransferase 3B1)
- PKD2 (polycystin 2, transient receptor potential cation channel)
- WT1 (WT1 transcription factor)

Further genes annotated to more specific terms (1):
FGF1

GO term: branching involved in ureteric bud morphogenesis
The process in which the branching structure of the ureteric bud is generated and organized. The ureteric bud is an epithelial tube that grows out from the metanephric duct. The bud elongates and branches to give rise to the ureter and kidney collecting tubules.
Identifier: GO:0001658
Synonyms: ureteric bud branching
Parent terms: is a branching morphogenesis of an epithelial tube; part of ureteric bud morphogenesis
Child terms with annotated genes: branch elongation involved in ureteric bud branching (1)
